autolysosome
Arabidopsis thaliana, Gene Ontology annotations

A type of secondary lysosome in which a primary lysosome has fused with the outer membrane of an autophagosome or amphisome. It is involved in the second step of autophagy in which it degrades contents with acidic lysosomal hydrolases.

Identifier: GO:0044754
Synonyms: AVd; degrading autophagic vacuole
Parent terms: is a secondary lysosome
Aspect: cellular component
Evidence codes: IDA direct assay

Genes annotated directly (1):
- AT1G29800 (RING/FYVE/PHD-type zinc finger family protein): located in, IDA PMID:37008475
